polyneuropathy
Xenopus tropicalis, Alliance of Genome Resources disease annotations

A peripheral system disease that is characterized by damage affecting peripheral nerves (peripheral neuropathy) in roughly the same areas on both sides of the body, featuring weakness, numbness, pins-and-needles, and burning pain.

Identifier: DOID:1389
Synonyms: acquired polyneuropathies; acquired polyneuropathy; Familial Polyneuropathies; Familial Polyneuropathy; inherited polyneuropathy; motor polyneuropathies
Parent terms: is a peripheral nervous system disease
Child terms with annotated genes: hereditary sensory and autonomic neuropathy (20); 46,XY gonadal dysgenesis with minifascicular neuropathy (1); mitochondrial DNA depletion syndrome 16B (1); neurodevelopmental disorder with achalasia, polyneuropathy, and alacrima (1); PHARC syndrome (1); PCWH syndrome (2); Tangier disease (1); alcoholic neuropathy (5); sensory peripheral neuropathy (5); polyradiculoneuropathy (11); demyelinating polyneuropathy (3)
Evidence codes: IEA electronic annotation

Associated genes (16):
- mhc2-dab (major histocompatibility complex, class II, DA beta): implicated via orthology, IEA based on HLA-DRB1 (Hsa)
- serpine1 (serpin peptidase inhibitor, clade E (nexin, plasminogen activator inhibitor type 1), member 1): marker via orthology, IEA based on SERPINE1 (Hsa)
- LOC100498318 (cystatin-like): marker via orthology, IEA based on CST3 (Hsa)
- sod2 (superoxide dismutase 2): implicated via orthology, IEA based on SOD2 (Hsa)
- LOC116406860 (Fc receptor-like protein 3): implicated via orthology, IEA based on FCGR3A (Hsa)
- LOC105946938 (interleukin-1 beta-like): marker via orthology, IEA based on Il1b (Rno)
- apoa4 (apolipoprotein A4): marker via orthology, IEA based on APOA4 (Hsa)
- rpia (ribose 5-phosphate isomerase A): implicated via orthology, IEA based on RPIA (Hsa)
- sod3 (superoxide dismutase 3): implicated via orthology, IEA based on SOD3 (Hsa)
- dmxl2 (Dmx-like 2): implicated via orthology, IEA based on DMXL2 (Hsa)
- il1b (interleukin 1 beta): marker via orthology, IEA based on Il1b (Rno)
- cst8 (cystatin-C): marker via orthology, IEA based on CST3 (Hsa)
- il6 (interleukin 6): marker via orthology, IEA based on IL6 (Hsa)
- ttr (transthyretin): implicated via orthology, IEA based on TTR (Hsa)
- XB990108 (cystatin-like): marker via orthology, IEA based on CST3 (Hsa)
- LOC116406858 (high affinity immunoglobulin gamma Fc receptor I-like): implicated via orthology, IEA based on FCGR3A (Hsa)

Further genes annotated to more specific terms (45):
hars1, bace1, sox10, igf2, polg2, wnk1, grm5, dnmt1, mmp9.2, cct5, nr3c1, elp3, prdm12, acox1, mpz, dst, zfhx2, retreg1, acox2, dhh, cct7, sptlc2, atl1, pmp22, abhd12,
ndc1, igf1r, ngf, sptlc1, atl3, elp1, tecpr2, abca1, sptlc3, cct4, igf1, aire, kif1a, ntrk1, rfc1, ctsb, hcrt, gdnf, hars2, cd86
